metal metabolism disorder
Caenorhabditis elegans, Alliance of Genome Resources disease annotations

An inherited metabolic disorder that involves metabolic disturbances in the processing or distribution of dietary minerals.

Identifier: DOID:896
Synonyms: inborn metal metabolism disorder; Metal Metabolism, Inborn Error; Metal Metabolism, Inborn Errors
Parent terms: is a inherited metabolic disorder
Child terms with annotated genes: acrodermatitis enteropathica (1); primary hypomagnesemia (7); hypermanganesemia with dystonia (2); autosomal dominant hypocalcemia (1); molybdenum cofactor deficiency (7); occipital horn syndrome (1); familial periodic paralysis (4); Menkes disease (2); hemochromatosis (8); pseudohypoparathyroidism (2); Wilson disease (13); Familial Hypophosphatemia (5)
Evidence codes: IEA electronic annotation

Associated genes (3):
- cua-1 (P-type Cu(+) transporter): implicated via orthology, IEA based on ATP7 (Dme), ATP7A (Hsa)
- gon-2 (LSDAT_euk domain-containing protein;Transient receptor potential channel): implicated via orthology, IEA based on TRPM6 (Hsa)
- blos-1 (Biogenesis of lysosome-related organelles complex 1 subunit 1): implicated via orthology, IEA based on Blos1 (Dme)

Further genes annotated to more specific terms (49):
asm-1, asm-2, asm-3, cdf-1, chca-1, clh-5, cnnm-1, cnnm-2, cnnm-3, cyp-44A1, dbl-1, deg-1, drag-1, egl-19, egl-30, F31E8.4, F49H6.5, F58G6.3, famk-1, fpn-1.1, fpn-1.2, ftn-1, ftn-2, gcp-2.1, gcp-2.2,
gsa-1, hmgr-1, irk-2, K12C11.3, K12C11.6, let-756, lin-23, lin-46, mec-7, moc-1, moc-2, moc-3, moc-5, nep-2, nex-2, nmrk-1, ragc-1, rme-2, syx-16, Y58A7A.1, Y71H2AM.1, zipt-15, zipt-17, ZK563.2
